Organism: Homo sapiens
Source: MSigDB 2026.2.Hs, Human Phenotype Ontology

Members (9):
CTNNB1, ZNF408, FZD4, TSPAN12, ITGAV, BAP1, LRP5, VCAN, NDP

Set: HP_EXUDATIVE_VITREORETINOPATHY
Exudative vitreoretinopathy
Exact source: HP:0030490
